Organism: Schizosaccharomyces pombe
Source: Gene Ontology annotations
Aspect: biological process
Evidence codes: EXP inferred from experiment; IBA biological aspect of ancestor; IDA direct assay; IEA electronic annotation; ISO sequence orthology

Genes annotated directly (5):
- ipk1 (inositol 1,3,4,5,6-pentakisphosphate (IP5) kinase): involved in, IDA PMID:10960485
- vac14: involved in, IEA; IBA
- pis1 (CDP-diacylglycerol--inositol 3-phosphatidyltransferase): involved in, EXP PMID:1324908; IBA
- atg6 (beclin family protein): involved in, ISO
- kcs1 (inositol polyphosphate kinase): involved in, ISO

GO term: phosphatidylinositol biosynthetic process
The chemical reactions and pathways resulting in the formation of phosphatidylinositol, any glycophospholipid in which the sn-glycerol 3-phosphate residue is esterified to the 1-hydroxyl group of 1D-myo-inositol.
Identifier: GO:0006661
Synonyms: phosphatidylinositol anabolism; phosphatidylinositol biosynthesis; phosphatidylinositol formation; phosphatidylinositol synthesis; phosphoinositide biosynthesis; phosphoinositide biosynthetic process
Parent terms: is a glycerophospholipid biosynthetic process; is a phosphatidylinositol metabolic process
